Organism: Mus musculus
Source: MSigDB 2026.2.Mm, GO biological process

Members (5):
Akt2 Rdh13 Scn11a Slc24a2 Slc24a4

Gene list: GOBP_RESPONSE_TO_HIGH_LIGHT_INTENSITY
response to high light intensity
Exact source: GO:0009644
